Organism: Homo sapiens
Source: Harmonizome dataset GeneRIF Biological Term Annotations
Set type: biological term
Association: gene-biological term associations from literature-supported statements describing functions of genes
Measurement: association by literature curation

Genes (8):
- ELANE (elastase, neutrophil expressed)
- MMP9 (matrix metallopeptidase 9)
- CXCL8 (C-X-C motif chemokine ligand 8)
- FLT3 (fms related receptor tyrosine kinase 3)
- SDC1 (syndecan 1)
- JAK2 (Janus kinase 2)
- CD34 (CD34 molecule)
- CBL (Cbl proto-oncogene)

Gene list: leukocytosis
An abnormal increase in the number of leukocytes in the blood. (Human Phenotype Ontology, HP_0001974)
